DisGeNET Gene-Disease Associations
Organism: Homo sapiens
Source: Harmonizome
Gene-disease associations sourced from curated repositories, GWAS catalogues, animal models and the scientific literature

RYR1 (Rectus Femoris Muscle Atrophy)
SERAC1 (Lesions In The Basal Ganglia)
ACVRL1, BMPR2, SLPI, TGFB1 (Sporadic Primary Pulmonary Hypertension)
F2R, MOG (Subcortical Lesions)
CD274, CDKN2A (Advanced Hypopharyngeal Squamous Cell Carcinoma)
PRF1, SLC9A6 (Enterococcal Infection)
FLT4, PCBD1, PKD2L1 (Prolonged Grief Disorder)
TBX4 (Wide Capital Femoral Epiphyses; Abnormally wide morphology of the proximal epiphysis of the femur. (Human Phenotype Ontology, HP_0008784))
GNAS, HOXD13, RIPK4, USP7 (Short Fifth Metatarsal)
GNA11, GNAQ, PRKAR1A (Melanotic Neurilemmoma)
LOC102723407, LOC102724971 (Rhesus Antibodies (Anti-D))
CSF2, DNAJC21, ERCC6L2, MYSM1, SRP72, TP53 (Bone Marrow Failure Syndrome)
IL18 (Muscular Sarcoidosis)
ADRB2, FBN1, GCK, POMC (Loss Of Hypoglycemic Warning)
KLF1 (Absence Of Lutheran Antigen On Erythrocytes; Absence of the Lutheran antigen (a type I integral membrane glycoprotein) from the surface of red blood cells. (Human Phenotype Ontology, HP_0010971))
GRN, MAPT, PSEN1 (Limb Apraxia)
CD40LG, GSTP1 (Rat Cholangiofibrosis)
RFX6 (Mitchell-Riley Syndrome)
AIP, CXCR5, IL21, IL22 (Igg4-Related Sclerosing Cholangitis)
ESR1, KIF3A, CIMAP3, RFX3, SPEN (Split Ends)
HAMP, HMOX1, TLR9 (Heme Oxygenase 1 Deficiency)
CYP17A1, CYP4F3, POMC, SRY (17-Alpha-Hydroxylase/17,20 Lyase Deficiency)
ATP2A2, CAT, NOS2, PLN, TNF, TNNI3 (Myocardial Stunning)
DOK7, GFPT1, RAPSN (Pseudomyopathic Myasthenia)
COL2A1 (Absent Styloid Process Of Ulna)
SARS1, SARS2 (Middle Eastern Respiratory Syndrome)
IRF6 (Cleft Palate Alone)
AKT1, PTEN, TSC1, TSC2 (Retinal Hamartoma; A hamartoma (a benign, focal malformation consisting of a disorganized mixture of cells and tissues) of the retina. (Human Phenotype Ontology, HP_0009594))
ERC1 (Distal Monosomy 12P)
CD55 (Idiopathic Hypercatabolic Hypoproteinemia)
